Organism: Mus musculus (genes given as human orthologs)
Source: Harmonizome dataset MPO Gene-Phenotype Associations
Set type: phenotype
Association: gene-phenotype associations from phenotyping studies of knockout mice
Measurement: association by various assays depending on phenotype

Genes (14):
RRM2B MTSS1 CLDN4 BAG6 MTA2 FAS GADD45A BCL2 MKS1 NFE2L2 ALMS1 PKD2 GDNF PKD1

Set: increased kidney cell proliferation
increase in the expansion rate of any kidney cell population by cell division (Mammalian Phenotype Ontology, MP_0011440)
Link: http://www.informatics.jax.org/searches/Phat.cgi?id=MP:0011440
